GO term: peptidase activity
Species: Schizosaccharomyces pombe
Database: Gene Ontology annotations
Description: Catalysis of the hydrolysis of a peptide bond. A peptide bond is a covalent bond formed when the carbon atom from the carboxyl group of one amino acid shares electrons with the nitrogen atom from the amino group of a second amino acid.
Identifier: GO:0008233
Synonyms: hydrolase, acting on peptide bonds; peptide hydrolase activity; protease activity
Parent terms: is a hydrolase activity; is a catalytic activity, acting on a protein
Child terms with annotated genes: endopeptidase activity (57); ATP-dependent peptidase activity (3); cysteine-type peptidase activity (31); serine-type peptidase activity (20); metallopeptidase activity (54); exopeptidase activity (23); omega peptidase activity (2); ubiquitin-like protein peptidase activity (32); aspartic-type peptidase activity (4); threonine-type peptidase activity (5)
Aspect: molecular function
Evidence codes: EXP inferred from experiment; IBA biological aspect of ancestor; IEA electronic annotation; IMP mutant phenotype

Genes annotated directly (7):
- dug1 (dipeptidase Dug1): enables, IBA
- isp6 (vacuolar serine protease Isp6): contributes to, IMP (has input cpy1) PMID:21153812; IMP (has input pho8) PMID:21153812 | enables, IMP (has input vps10) PMID:31341193; IMP (has input cps1) PMID:33788833
- nup189 (nucleoporin Nup98 and Nup96): enables, EXP (has input nup189) PMID:26137436
- psp3 (serine protease Psp3): contributes to, IMP PMID:21153812; IMP (has input pho8) PMID:21153812 | enables, IMP (has input cps1) PMID:33788833
- sec11 (signal peptidase subunit Sec11): enables, IEA; IBA
- sxa1 (aspartic protease Sxa1): enables, IMP PMID:9599405
- ysp2 (peptidase family M17 cytoplasmic leucyl aminopeptidase yspII (LAP yspII)): enables, IBA

Genes annotated directly: enables, IEA (12):
- gpi8 (GPI-anchor transamidase)
- rpn11 (proteasome regulatory particle lid subunit RPN11)
- tif308 (translation initiation factor eIF3h (p40))
- sst2 (AMSH-like ubiquitin-specific protease)
- sdu1 (PPPDE peptidase family protein)
- ste24 (zinc metalloprotease Ste24)
- rpn8 (proteasome regulatory subunit Rpn8)
- tif306 (translation initiation factor eIF3f)
- csn5 (COP9/signalosome complex protease subunit Csn5)
- spp42 (U5 snRNP complex subunit Spp42)
- icp55 (peptidase Icp55)
- ppp16 (acylpeptide hydrolase)

Further genes annotated to more specific terms (95):
ape2, ape4, arx1, atg4, atp23, cps1, cpy1, cut1, cym1, dpe1, dpe2, dpp1, dpp2, erm1, erm2, fma1, fma2, fra1, gaa1, ggt1, ggt2, htr11, htr12, iph1, kex1,
krp1, lap2, lon1, mde10, miy1, mmp1, mmp2, mud1, mug105, nep1, nep2, oct1, oma1, otu1, otu2, pam1, pca1, pre1, pre10, pre3, pre4, pre5, pre6, pre8, pre9,
pts1, pup1, pup2, pup3, qcr1, rbd1, rbd2, rbd3, rbd4, rce1, scl1, sdd3, sgf73, SPOM_SPAC607.06C, SPOM_SPAC823.09C, SPOM_SPCC757.05C, sxa2, tpp2, tre1, ubp1, ubp10, ubp11, ubp12, ubp14, ubp15,
ubp16, ubp2, ubp3, ubp4, ubp5, ubp6, ubp7, ubp8, ubp9, uch1, uch2, ulp1, ulp2, wss1, wss2, xpa1, yme1, ypf1, yps1, yta12
